# Mlxipl (MLX interacting protein-like)

Organism: Mus musculus
Source: TFLink, small- and large-scale evidence

Targets (15):
- Acaca (acetyl-Coenzyme A carboxylase alpha)
- Acacb (acetyl-Coenzyme A carboxylase beta)
- Fas (Fas cell surface death receptor)
- Fasn (fatty acid synthase)
- Gck (glucokinase)
- Gpam (glycerol-3-phosphate acyltransferase, mitochondrial)
- Ins1 (insulin I)
- Ins2 (insulin II)
- Klrg1 (killer cell lectin-like receptor subfamily G, member 1)
- Mafa (MAF bZIP transcription factor A)
- Mstn (myostatin)
- Pdx1 (pancreatic and duodenal homeobox 1)
- Pklr (pyruvate kinase liver and red blood cell)
- Scd1 (stearoyl-Coenzyme A desaturase 1)
- Txnip (thioredoxin interacting protein)
